# NR5A2 (nuclear receptor subfamily 5 group A member 2)

Organism: Homo sapiens
Source: ChEA3 tissue library, innate immunity
Content: genes co-expressed with the factor in samples of this tissue

Co-expressed genes (299):
IFNW1, IFNA5, IFNA17, IFNE, IFNA14, IFNA7, IFNA4, PGBD4P5, IFNA6, IFNB1, IFNA13, IFNA1, IFNA21, IFNA2, RP11-44N12.4, IFNA16, IFNA8, IFNA10, IGLJCOR18, TMEM267, SCAND3P1, PMCH, KRT18P22, HMGB1P17, IFNL1,
OR4D6, CTAGE6, IFNA22P, IFNWP9, DUX4L9, OR5A1, GLYATL1P4, RP11-385J1.3, IFNWP18, RPL36P19, GLYATL1B, IFNWP19, PUS10, RP11-47A17.2, MBOAT4, PZP2P, OR4D10, HAO1, IFNA11P, WARS1P1, AC006987.6, BET1, NEXN, IFNWP5, DBF4,
FOXA1, IQCB2P, RNF115, IL12A, C2orf78, IFNWP4, NDUFS5P5, SH2D4A, HARS1, DSC1, IKZF2, CNGB3, CTD-2033D24.2, MS4A12, RP11-140C18.2, HYDIN, RP11-116B13.1, DUSP11, DKK1, GALNT3, NSRP1P1, ANKRD20A17P, SSTR3, SPAG6, XKRYP1,
XKRYP2, IFIT2, NEU4, GCSAML, C1GALT1P3, RP11-197O8.1, IL18RAP, HOXC11, IFNL3, ERICH3, RP11-428G5.1, MMP13, SERPINB13, IFNL2, ADGRF4, SHISA3, POU3F1, PROB1, HLA-DPA3, CRHBP, WNT10A, LIPJ, NMI, FGB, FOXC1,
RNF144B, RP1-302G2.5, TSPAN13, ARHGAP11B, PRSS59P, KLHL41, RP13-644M16.1, MSGN1, OTUD4P1, RP11-320N7.1, IFNWP15, C21orf91, CBY2, NT5C3A, THAP12P5, IFNNP, CLECL1, HOMER1, GSX2, RP11-360D2.1, USP9YP13, LCE5A, OTOGL, TRANK1, TLR7,
BCL2L13, RAMP2, MACC1, SGCZ, MTCO2P16, MED28P4, RP11-811I15.1, SEC24A, FGF16, KHK, DNAH12, BECN1P2, EXOSC9, RP11-342F17.1, IFNLR1, SP3P, CERS6, ZNF385C, PROSER2, AKR1C7P, CLEC2D, RPL23AP10, USP18, PDX1, TOX4,
STUM, CYCSP23, FYTTD1, HOXC12, PIP5K1B, CEP126, CTB-152G17.4, OR52P1, SMPX, SEC61B, RP11-566K19.5, DNAJB4, PDE7A, TENT4A, GUCY1A1, ESR2, NONOP2, RUBCN, OR5A2, GPR50, THEM7P, ARHGEF3, NGLY1, SLC38A5, RP11-216P16.7,
PNOC, P2RY10, LINC02914, UBE2F-SCLY, NF1P5, IGKV5-2, TRIM22, PAGE2B, AC018634.9, POLR3C, PAIP1, RAB29, CTB-60E11.11, CLIC5, LLNLF-191E4.2, CD38, PTMAP4, RBMY2EP, EAF2, TMCC3, AKT2, CCR7, TRIM43CP, USP9YP19, ZBTB32,
ANP32BP2, RP11-75L1.2, HERC5, CTD-2262B20.1, TCAF2, RP11-756P10.1, SAMD9L, XXBAC-BPG246D15.9, BSPRY, JADE3, RGS13, UBE2A, IGLJ4, MX1, CTBP2P4, SLC6A9, HRNR, KLRF2, IQCB1, PTGER3, SLFN12L, STEEP1, CTBP2P6, CDR2, TNFSF10,
IFI44L, ZFPM2, MIA, RP11-113K21.3, SCT, CALCRL, CD99P1, NF1P3, SPATA24, GPR34, INTS12, E2F3P1, TUBAL3, BMP4, TCAF2P1, IFNA20P, SLC37A1, TASL, RP11-717K11.2, PIK3CG, SLC25A40, SERPINB9, PI4K2B, OAS2, TYW3,
H2AC19, ARHGAP42, AC010492.4, CEACAM1, GYS1, CIB2, AVEN, PSMA2, SELL, BCL2, RP11-529A4.7, IGFBP4, MAP2K6, KCTD19, RP11-69H7.4, NUDCD1, HELB, PHB1P13, AC018755.16, TAF9, RP11-189G24.2, ST8SIA4, NUGGC, CPAP, MNAT1,
ASF1A, AP000344.4, STK4, SHOC2, HTR4, NOC3L, SPATS2, SLC44A4, C1orf185, SUPT3H, ANKRD30BL, ANKRD33B, HOXB1, AC010733.5, FRG2, LRRC14B, PPM1K, ALG2, TNFSF4, SIRAL2, NEK8, ADAR, KDM4D, GRSF1
